Relations of Homo sapiens PCGF3 in curated interaction databases, through Pathway Commons

PCGF3 interacts with AGBL5 (BioGRID) [PMID 24981860]; ARID3A (IntAct/BioGRID) [PMID 27173435]; ATN1 (DIP) [PMID 25519132]; AUTS2 (IntAct/DIP/BioGRID) [PMID 22325352, 25519132, 27705803]; BCOR (IntAct/DIP/BioGRID) [PMID 23523425, 24981860, 25416956, 27705803]; BCORL1 (IntAct/DIP/BioGRID) [PMID 22325352, 23523425, 24981860, 27568929, 27705803]; BMI1 (IntAct/BioGRID) [PMID 22493164, 24981860]; CBX2 (BioGRID) [PMID 24981860]; CBX3 (BioGRID) [PMID 24981860]; CBX4 (IntAct/BioGRID) [PMID 22325352, 24981860, 27705803]; CBX6 (IntAct/BioGRID) [PMID 21282530, 24981860]; CBX7 (IntAct/BioGRID) [PMID 21282530, 26186194, 28514442, 33961781]; CBX8 (IntAct/BioGRID) [PMID 21282530, 24981860, 27705803]; CCT2 (IntAct/BioGRID) [PMID 27705803]; CCT5 (IntAct/BioGRID) [PMID 27705803]; CCT6A (IntAct/BioGRID) [PMID 27705803]; CCT8 (IntAct/BioGRID) [PMID 27705803]; CDK11A (BioGRID) [PMID 36736316]; CDK11B (BioGRID) [PMID 36736316]; CREBBP (IntAct/BioGRID) [PMID 27173435]; CSNK2A1 (IntAct/DIP/BioGRID) [PMID 22325352, 24981860, 25519132, 27705803, 32707033, 33961781 and 2 more]; CSNK2A2 (IntAct/DIP/BioGRID) [PMID 22325352, 23455922, 24981860, 25519132, 26186194, 27705803 and 5 more]; CSNK2A3 (BioGRID) [PMID 36736316]; CSNK2B (IntAct/DIP/BioGRID) [PMID 22325352, 24981860, 25519132, 27705803, 33961781, 35271311]; DCAF7 (IntAct/DIP/BioGRID) [PMID 24981860, 25519132, 27705803, 28514442, 33961781].
PCGF3 interacts with DZIP3 (IntAct/BioGRID) [PMID 22493164]; E2F6 (BioGRID) [PMID 24981860]; EIF4ENIF1 (IntAct/BioGRID) [PMID 27173435]; EP300 (DIP) [PMID 25519132]; ERICH5 (BioGRID) [PMID 33961781]; ESR2 (BioGRID) [PMID 29509190]; FBRS (IntAct/DIP/BioGRID) [PMID 22325352, 24981860, 25519132, 27173435, 27705803]; FBRSL1 (IntAct/BioGRID) [PMID 22325352, 27705803]; FEV (IntAct/BioGRID) [PMID 35140242]; HELZ (IntAct/BioGRID) [PMID 27173435]; HIPK3 (BioGRID) [PMID 36736316]; HNRNPK (BioGRID) [PMID 29220657]; HNRNPL (BioGRID) [PMID 28611215]; HSP90AA1 (BioGRID) [PMID 22939624]; HSP90AB1 (IntAct) [PMID 22939624]; KDM2B (BioGRID) [PMID 22325352, 24981860]; L3MBTL2 (BioGRID) [PMID 24981860]; MARF1 (IntAct/BioGRID) [PMID 27173435]; MBL2 (BioGRID) [PMID 33961781]; MGA (BioGRID) [PMID 22325352, 24981860]; MICAL1 (BioGRID) [PMID 33961781]; MYO6 (BioGRID) [PMID 33961781]; NISCH (IntAct/BioGRID) [PMID 27173435]; PAN2 (IntAct/BioGRID) [PMID 27173435]; PCGF1 (BioGRID) [PMID 24981860].
PCGF3 interacts with PCGF2 (BioGRID) [PMID 24981860]; PCGF5 (DIP/BioGRID) [PMID 24981860, 25519132]; PCGF6 (DIP/BioGRID) [PMID 24981860, 25519132]; PFDN2 (IntAct/BioGRID) [PMID 27705803]; PFDN4 (IntAct/BioGRID) [PMID 27705803]; PFDN5 (IntAct/BioGRID) [PMID 27705803]; PFDN6 (IntAct/BioGRID) [PMID 27705803]; PGK1 (BioGRID) [PMID 24981860]; PHC1 (IntAct/BioGRID) [PMID 24981860, 32296183]; PHC2 (IntAct/BioGRID) [PMID 24981860, 25416956]; PHC3 (BioGRID) [PMID 24981860]; PKLR (BioGRID) [PMID 33961781]; PLEKHA4 (BioGRID) [PMID 31091453]; POTEI (BioGRID) [PMID 33961781]; PSME3 (IntAct/BioGRID) [PMID 27705803]; PTPRG (BioGRID) [PMID 33961781]; RB1 (IntAct/BioGRID) [PMID 27173435]; RBM14 (DIP) [PMID 25519132]; RERE (DIP) [PMID 25519132]; RING1 (IntAct/DIP/BioGRID) [PMID 22325352, 22493164, 24981860, 25519132, 27705803, 32296183]; RNF2 (IntAct/DIP/BioGRID) [PMID 22325352, 22493164, 24457600, 24981860, 25519132, 26151332 and 2 more]; RYBP (IntAct/DIP/BioGRID) [PMID 22325352, 24981860, 25519132, 26186194, 27705803, 28514442 and 2 more]; SCMH1 (BioGRID) [PMID 24981860]; SKP1 (BioGRID) [PMID 24981860]; SNX9 (BioGRID) [PMID 35271311].
PCGF3 interacts with SOWAHA (IntAct/BioGRID) [PMID 27173435]; SP7 (IntAct/BioGRID) [PMID 35140242]; TGIF2LX (BioGRID) [PMID 33961781]; TLE3 (DIP) [PMID 25519132]; TPK1 (BioGRID) [PMID 33961781]; TRIM25 (BioGRID) [PMID 29117863]; TRIM55 (BioGRID) [PMID 31391242]; TRIM63 (BioGRID) [PMID 31391242]; TRIM9 (IntAct/BioGRID) [PMID 22493164]; TUBA1C (IntAct/BioGRID) [PMID 27705803]; UBE2C (IntAct/BioGRID) [PMID 19549727]; UBE2D3 (BioGRID) [PMID 26151332]; UBE2E3 (IntAct/BioGRID) [PMID 28514442, 33961781]; USP7 (BioGRID) [PMID 22325352]; VBP1 (IntAct/BioGRID) [PMID 27705803]; WDR5 (DIP) [PMID 25519132]; YAF2 (IntAct/DIP/BioGRID) [PMID 22325352, 24981860, 25519132, 27705803, 28514442, 33961781]; ZNF608 (DIP) [PMID 25519132]; ZNF609 (DIP) [PMID 25519132].